Gene set: PMC5791377-13058 2018 933 MOESM10 ESM.xlsx-Co-amplification events-Overview Of 931 Genes In 14 Regions That Are Significantly Co-Amplified With HER2 In The TCGA And Metabric Cohorts ERBB2
Species: Homo sapiens
Database: Enrichr library Rummagene kinases
Study: PMC5791377
Set type: gene sets mined from supplementary tables of open-access papers
Resource: https://rummagene.com/

Genes (683):
AARSD1, AATF, ABCA5, ABCA6, ABCA8, ABCA9, ABCC3, ABHD15, ABI3, ACACA, ACE, ACLY, ACSF2, ADAP2, AKAP1, AKAP10, ALDH3A1, ALDH3A2, ALDOC, ALKBH5, AMER2, AMZ2, ANG, ANKFN1, ANKRD13B,
ANKRD40, ANKRD40CL, AOC2, AOC3, AP2B1, APEX1, APOH, APPBP2, ARHGAP23, ARL4D, ARL5C, ARMC7, ARSG, ASIC2, ATAD5, ATL3, ATP5MC1, ATP5PD, ATP6V0A1, ATPAF2, AXIN2, B4GALNT2, B9D1, BCAS3, BECN1,
BEND3, BLMH, BLTP2, BPTF, BRCA1, BRIP1, BTBD17, CA10, CA4, CACNA1G, CACNB1, CACNG1, CACNG4, CACNG5, CALCOCO2, CASC3, CASKIN2, CATSPERZ, CAVIN1, CBX1, CCDC200, CCDC47, CCDC88B, CCL1, CCL11,
CCL13, CCL15, CCL18, CCL2, CCL23, CCL3, CCL3L1, CCL3L3, CCL4, CCL4L1, CCL4L2, CCL5, CCL7, CCL8, CCNB1IP1, CCR10, CCR7, CCT6B, CD79B, CDC27, CDC6, CDK12, CDK5R1, CDK5RAP3, CDR2L,
CEP112, CEP95, CFAP97D1, CHAD, CHCT1, CHD8, CHRM1, CISD3, CLTC, CNP, CNTD1, CNTNAP1, COA3, COASY, COIL, COL1A1, COPRS, COPZ2, CORO6, COX11, CPD, CRLF3, CRYBA1, CSF3, CSH1,
CSH2, CSHL1, CUEDC1, CWC25, CYB561, DCAF7, DDX42, DDX5, DDX52, DGKE, DHRS11, DHRS13, DHRS7B, DHX40, DHX58, DLX3, DLX4, DNAI2, DNAJC7, DRC3, DUSP14, DUSP3, DYNLL2, EDDM3A, EDDM3B,
EFCAB3, EFCAB5, EFHB, EIF1, EIF5A, EIF5AL1, EME1, EPN2, EPN3, EPOP, EPX, ERAL1, ERBB2, ERLN, ERN1, ESRRA, EVI2A, EVI2B, EZH1, FADS6, FAM117A, FAM20A, FAM222B, FBXL20, FBXO47,
FDXR, FKBP10, FLII, FLOT2, FNDC8, FOXN1, FOXO3, FTSJ3, G6PC1, GAS2L2, GAST, GDPD1, GGA3, GGNBP2, GH1, GH2, GHDC, GIP, GIT1, GJD3, GNA13, GNGT2, GOSR1, GOSR2, GPR142,
GPR179, GRB2, GRB7, GRIN2C, GSDMA, HAP1, HCRT, HEATR6, HEATR9, HELZ, HID1, HLF, HNF1B, HNRNPC, HNRNPCL1, HNRNPCL2, HNRNPCL4, HOXB1, HOXB13, HOXB2, HOXB3, HOXB4, HOXB5, HOXB6, HOXB7,
HOXB8, HOXB9, HSD17B1, HSF5, HSPB9, ICAM2, IFI35, IFT20, IGF2BP1, IGFBP4, IKZF3, INTS2, ITGA3, ITGB3, JPT1, JUP, KAT2A, KAT7, KCNH4, KCNH6, KCNH8, KCNJ12, KCNJ18, KCNK4, KCTD2,
KIF19, KIF2B, KLHL10, KLHL11, KLHL33, KPNA2, KPNB1, KRT10, KRT12, KRT13, KRT14, KRT15, KRT16, KRT17, KRT19, KRT20, KRT222, KRT23, KRT24, KRT25, KRT26, KRT27, KRT28, KRT32, KRT33A,
KRT35, KRT36, KRT39, KRT40, KRT9, KRTAP1-1, KRTAP1-3, KRTAP1-4, KRTAP1-5, KRTAP16-1, KRTAP17-1, KRTAP2-1, KRTAP2-2, KRTAP2-3, KRTAP2-4, KRTAP3-1, KRTAP3-3, KRTAP4-1, KRTAP4-11, KRTAP4-12, KRTAP4-3, KRTAP4-5, KRTAP4-6, KRTAP4-7, KRTAP9-2,
KRTAP9-3, KRTAP9-4, KRTAP9-6, KRTAP9-7, KRTAP9-8, KRTAP9-9, KSR1, LASP1, LGALS9, LGALS9B, LGALS9C, LHX1, LIG3, LIMD2, LLGL1, LLGL2, LPO, LRRC37A, LRRC37A2, LRRC37A3, LRRC37B, LRRC3C, LRRC46, LRRC59, LUC7L3,
LYRM9, LYZL6, MAP2K3, MAP2K6, MAP3K3, MAPK7, MARCHF10, MBTD1, MED1, MED13, MED24, METTL2A, METTL2B, METTL3, MFAP4, MIEF2, MIEN1, MIF4GD, MKS1, MLLT6, MLX, MMD, MMP28, MPO, MPP2,
MPP3, MRC2, MRM1, MRPL10, MRPL27, MRPL45, MRPL58, MRPS23, MRPS25, MRPS7, MSI2, MSL1, MTMR4, MTRES1, MYCBPAP, MYL4, MYO15B, MYO18A, MYO19, MYO1D, NAGLU, NAT9, NATD1, NBR1, NEK8,
NEUROD2, NF1, NFE2L1, NGFR, NHERF1, NKIRAS2, NLE1, NLK, NME1, NME1-NME2, NME2, NME2P1, NOG, NOL11, NOS2, NPEPPS, NR1D1, NR2E1, NRXN2, NSF, NSRP1, NT5C, NT5C3B, NUFIP2, NUP85,
NXF1, NXPH3, ODAD4, OMG, OR11G2, OR11H4, OR11H6, OR4D1, OR4D2, OR4E2, OR4K15, OR4L1, OR4N5, OR5AU1, OR6S1, ORMDL3, OSBPL7, OSGEP, OTOP2, OTOP3, P3H4, PARP2, PCGF2, PCTP, PDK2,
PDSS2, PECAM1, PEX12, PGAP3, PHB1, PHF12, PHOSPHO1, PIGS, PIGW, PIP4K2B, PIP4P1, PIPOX, PITPNC1, PLAAT3, PLEKHH3, PLXDC1, PNMT, PNP, PNPO, POLDIP2, POLG2, POMP, PP2D1, PPIF, PPM1D,
PPM1E, PPP1R1B, PPP1R9B, PPY, PRDX5, PRKAR1A, PRKCA, PROCA1, PRR11, PRR15L, PRR29, PSMB3, PSMC3IP, PSMC5, PSMD11, PSMD12, PSMD3, PSME3, PTGES3L, PTGES3L-AARSD1, PTRH2, PYGM, QRSL1, RAB11FIP4, RAB2B,
RAB34, RAB37, RAB5A, RAB5C, RAD51C, RAD51D, RAMP2, RAPGEFL1, RARA, RASGRP2, RASL10B, RDM1, RECQL5, RETREG3, RFFL, RGS9, RHBDL3, RHOT1, RNASE1, RNASE11, RNASE12, RNASE4, RNASE6, RND2, RNF112,
RNF135, RNF43, RNF6, RNFT1, RPGRIP1, RPL19, RPL23, RPL23A, RPL27, RPL38, RPRML, RPS6KA4, RPS6KB1, RSAD1, RSKR, RTN4IP1, RUNDC1, SALL2, SAMD14, SAP30BP, SARM1, SCN4A, SCPEP1, SCRN2, SDF2,
SEBOX, SEPTIN4, SEZ6, SFTPA1, SFTPA2, SGCA, SKA2, SKAP1, SLC13A2, SLC16A5, SLC16A6, SLC22A10, SLC22A25, SLC22A6, SLC22A8, SLC22A9, SLC25A19, SLC35B1, SLC35G3, SLC35G4, SLC35G5, SLC35G6, SLC38A12, SLC3A2, SLC46A1,
SLC46A3, SLC47A1, SLC47A2, SLC5A10, SLC6A4, SLFN11, SLFN12, SLFN12L, SLFN13, SLFN14, SLFN5, SMARCD2, SMARCE1, SMCR8, SMG8, SMIM5, SMURF2, SNF8, SNX11, SNX3, SOBP, SOCS7, SOST, SP2, SP6,
SPACA3, SPAG5, SPAG9, SPATA20, SPECC1, SPOP, SRCIN1, SRSF1, SSH2, STAC2, STARD3, STAT3, STAT5A, STAT5B, STRADA, STX5, STXBP4, SUMO2, SUPT16H, SUPT4H1, SUPT6H, SUZ12, SYNRG, TAC4, TACO1,
TADA2A, TAF15, TANC2, TAOK1, TBKBP1, TBX2, TBX21, TBX4, TCAP, TEFM, TEP1, TEX14, TEX2, THRA, TLCD1, TLK2, TMEM100, TMEM106A, TMEM11, TMEM132E, TMEM254, TMEM92, TMEM94, TMEM97, TMEM98,
TMIGD1, TNFAIP1, TNS4, TOB1, TOM1L1, TOP2A, TOP3A, TOX4, TP53I13, TRAF4, TRIM25, TRIM37, TRMT112, TSEN54, TSHZ2, TSPOAP1, TTC5, TTLL6, TTYH2, TUBD1, TUBG1, TUBG2, UBE2Z, ULK2, UNC119,
UNC45B, USH1G, USP22, USP32, USP6, UTP18, UTP6, VAT1, VEZF1, VMA12, VMP1, VPS25, VTN, WDR74, WFIKKN2, WIPF2, WIPI1, WNK4, WNT3, WNT9B, WSB1, XYLT2, YPEL2, ZCCHC24, ZFP64,
ZMIZ1, ZNF207, ZNF217, ZNF385C, ZNF652, ZNF830, ZNHIT3, ZPBP2
